Norman-Roberts syndrome
Rattus norvegicus, Rat Genome Database disease ontology annotations

A lissencephaly that has material basis in homozygous mutation in the gene encoding reelin (RELN) on chromosome 7q22.

Identifier: DOID:0060902
Synonyms: LIS2; lissencephaly 2; lissencephaly 2 (Norman-Roberts type); lissencephaly syndrome, Norman-Roberts type; Norman-Roberts lissencephaly syndrome
Parent terms: is a lissencephaly; is a autosomal recessive disease; is a syndrome
Evidence codes: ISO sequence orthology

Genes annotated directly (1):
- Reln (reelin): ISO from CTD; ISO from OMIM; ISO from ClinVar PMID:10973257; 1 more
